anterior Malpighian tubule development (GO:0061327)
Drosophila melanogaster, FlyEnrichr library GO Biological Process 2018

Set type: genes annotated to a Gene Ontology biological process

Genes (12):
- Doc1 (Dorsocross1)
- Doc2 (Dorsocross2)
- Doc3 (Dorsocross3)
- dpp (decapentaplegic)
- mbc (myoblast city)
- Pvf1 (PDGF- and VEGF-related factor 1)
- Pvr (PDGF- and VEGF-receptor related)
- rols (rolling pebbles)
- SPARC (Secreted protein, acidic, cysteine-rich)
- tkv (thickveins)
- Ubx (Ultrabithorax)
- vkg (viking)
